# Bone marrow_CT2_memory B cell

Organism: Homo sapiens
Source: Harmonizome dataset HuBMAP ASCT+B Annotations
Set type: cell type
Association: gene-cell type associations from curated genetic association studies
Measurement: association by various assays and literature curation

Genes (8):
CD19 CD27 CD82 CR2 KRT20 MME MS4A1 SELL

Link: http://purl.obolibrary.org/obo/CL_0000787
